Therapeutic Target Database, literature-reported target

Drugs by highest clinical status
Investigative: phosphatidyl (3,5) inositol biphosphate (activator)

Function: Nicotinic acid adenine dinucleotide phosphate (NAADP) receptor that may function as one of the major voltage-gated Ca(2+) channels (VDCC) across the lysosomal membrane. May be involved in smooth muscle contraction.
Synonyms: Voltage-dependent calcium channel protein TPC2; TPC2
Gene: TPCN2
Target: Two pore calcium channel protein 2 (TPC2)
